Organism: Homo sapiens
Source: Enrichr library GO Biological Process 2026
Set type: genes annotated to a Gene Ontology biological process
Resource: http://www.geneontology.org/

Genes (9):
PRRT2, SNAP23, SNAP25, SNAP29, SNAP47, STX11, STX19, STX1B, STX2

Gene set: Synaptic Vesicle Fusion to Presynaptic Active Zone Membrane (GO:0031629)
